Organism: Homo sapiens
Source: IntOGen compendium of mutational cancer drivers

Drivers (95):
- ACVR2A (activin A receptor type 2A): loss of function, (1% of 444 samples, CBIOP_WXS_PRAD_SU2C_2019)
- AKT1 (AKT serine/threonine kinase 1): activating, (2% of 208 samples, OTHER_WGS_PRAD_CPGEA_2021); (1% of 333 samples, CBIOP_WXS_PRAD_MSKCC_DCFI_2018_MET); 2 more
- ANK1 (ankyrin 1): loss of function, (1% of 223 samples, CBIOP_WXS_PRAD_MSKCC_DCFI_2018_PRY) | activating, (2% of 333 samples, CBIOP_WXS_PRAD_MSKCC_DCFI_2018_MET)
- APC (APC regulator of Wnt signaling pathway): loss of function, (4% of 112 samples, CBIOP_WXS_PRAD_BROAD); (5% of 223 samples, CBIOP_WXS_PRAD_MSKCC_DCFI_2018_PRY); 4 more
- AR (androgen receptor): activating, (8% of 223 samples, CBIOP_WXS_PRAD_MSKCC_DCFI_2018_PRY); (11% of 333 samples, CBIOP_WXS_PRAD_MSKCC_DCFI_2018_MET); 1 more
- ARID1A (AT-rich interaction domain 1A): loss of function, (3% of 208 samples, OTHER_WGS_PRAD_CPGEA_2021)
- ARID1B (AT-rich interaction domain 1B): ambiguous mode, (4% of 444 samples, CBIOP_WXS_PRAD_SU2C_2019)
- ASXL1 (ASXL transcriptional regulator 1): loss of function, (3% of 107 samples, ICGC_WGS_PRAD_PRAD_UK_2019)
- ATM (ATM serine/threonine kinase): loss of function, (3% of 65 samples, CBIOP_WGS_PRAD_EURUROL_2017); (11% of 45 samples, CBIOP_WXS_PRAD_BROAD_2013); 4 more | activating, (3% of 208 samples, OTHER_WGS_PRAD_CPGEA_2021); (4% of 494 samples, TCGA_WXS_PRAD)
- BARD1 (BRCA1 associated RING domain 1): activating, (1% of 444 samples, CBIOP_WXS_PRAD_SU2C_2019)
- BCLAF1 (BCL2 associated transcription factor 1): activating, (3% of 223 samples, CBIOP_WXS_PRAD_MSKCC_DCFI_2018_PRY)
- BMP6 (bone morphogenetic protein 6): activating, (2% of 444 samples, CBIOP_WXS_PRAD_SU2C_2019)
- BRAF (B-Raf proto-oncogene, serine/threonine kinase): activating, (1% of 494 samples, TCGA_WXS_PRAD)
- BRCA2 (BRCA2 DNA repair associated): loss of function, (2% of 223 samples, CBIOP_WXS_PRAD_MSKCC_DCFI_2018_PRY); (1% of 208 samples, OTHER_WGS_PRAD_CPGEA_2021); 2 more
- BRD4 (bromodomain containing 4): activating, (2% of 158 samples, ICGC_WGS_PRAD_EOPC_DE_2019)
- CAMTA1 (calmodulin binding transcription activator 1): activating, (3% of 65 samples, CBIOP_WGS_PRAD_EURUROL_2017)
- CASZ1 (castor zinc finger 1): loss of function, (3% of 444 samples, CBIOP_WXS_PRAD_SU2C_2019)
- CDK12 (cyclin dependent kinase 12): loss of function, (3% of 65 samples, CBIOP_WGS_PRAD_EURUROL_2017); (4% of 223 samples, CBIOP_WXS_PRAD_MSKCC_DCFI_2018_PRY); 6 more
- CDKN1B (cyclin dependent kinase inhibitor 1B): loss of function, (1% of 208 samples, OTHER_WGS_PRAD_CPGEA_2021); (1% of 199 samples, PCAWG_WGS_PROST_ADENOCA); 1 more | activating, (2% of 333 samples, CBIOP_WXS_PRAD_MSKCC_DCFI_2018_MET)
- CLTCL1 (clathrin heavy chain like 1): loss of function, (1% of 208 samples, OTHER_WGS_PRAD_CPGEA_2021)
- CNOT3 (CCR4-NOT transcription complex subunit 3): activating, (3% of 112 samples, CBIOP_WXS_PRAD_BROAD); (1% of 223 samples, CBIOP_WXS_PRAD_MSKCC_DCFI_2018_PRY)
- CSMD3 (CUB and Sushi multiple domains 3): activating, (9% of 223 samples, CBIOP_WXS_PRAD_MSKCC_DCFI_2018_PRY); (7% of 45 samples, CBIOP_WXS_PRAD_BROAD_2013); 3 more | loss of function, (3% of 158 samples, ICGC_WGS_PRAD_EOPC_DE_2019); (7% of 333 samples, CBIOP_WXS_PRAD_MSKCC_DCFI_2018_MET); 2 more
- CTNNA2 (catenin alpha 2): activating, (4% of 112 samples, CBIOP_WXS_PRAD_BROAD); (4% of 444 samples, CBIOP_WXS_PRAD_SU2C_2019) | loss of function, (2% of 223 samples, CBIOP_WXS_PRAD_MSKCC_DCFI_2018_PRY); (2% of 107 samples, ICGC_WGS_PRAD_PRAD_UK_2019)
- CTNNB1 (catenin beta 1): activating, (3% of 65 samples, CBIOP_WGS_PRAD_EURUROL_2017); (3% of 208 samples, OTHER_WGS_PRAD_CPGEA_2021); 4 more
- DCAF12L2 (DDB1 and CUL4 associated factor 12 like 2): activating, (1% of 199 samples, PCAWG_WGS_PROST_ADENOCA)
- DCC (DCC netrin 1 receptor): loss of function, (1% of 208 samples, OTHER_WGS_PRAD_CPGEA_2021)
- EIF1AX (eukaryotic translation initiation factor 1A X-linked): loss of function, (2% of 107 samples, ICGC_WGS_PRAD_PRAD_UK_2019)
- EPHA3 (EPH receptor A3): activating, (2% of 223 samples, CBIOP_WXS_PRAD_MSKCC_DCFI_2018_PRY)
- EPS15 (epidermal growth factor receptor pathway substrate 15): activating, (2% of 107 samples, ICGC_WGS_PRAD_PRAD_UK_2019)
- ERBB3 (erb-b2 receptor tyrosine kinase 3): loss of function, (1% of 494 samples, TCGA_WXS_PRAD)
- ERBB4 (erb-b2 receptor tyrosine kinase 4): loss of function, (1% of 494 samples, TCGA_WXS_PRAD)
- FAM174B (family with sequence similarity 174 member B): activating, (3% of 158 samples, ICGC_WGS_PRAD_EOPC_DE_2019)
- FANCA (FA complementation group A): activating, (4% of 45 samples, CBIOP_WXS_PRAD_BROAD_2013)
- FAT1 (FAT atypical cadherin 1): activating, (5% of 112 samples, CBIOP_WXS_PRAD_BROAD)
- FAT3 (FAT atypical cadherin 3): activating, (3% of 107 samples, ICGC_WGS_PRAD_PRAD_UK_2019); (3% of 199 samples, PCAWG_WGS_PROST_ADENOCA)
- FAT4 (FAT atypical cadherin 4): activating, (7% of 112 samples, CBIOP_WXS_PRAD_BROAD); (6% of 223 samples, CBIOP_WXS_PRAD_MSKCC_DCFI_2018_PRY); 2 more
- FBLN2 (fibulin 2): ambiguous mode, (3% of 444 samples, CBIOP_WXS_PRAD_SU2C_2019)
- FGD1 (FYVE, RhoGEF and PH domain containing 1): activating, (1% of 444 samples, CBIOP_WXS_PRAD_SU2C_2019)
- FOXA1 (forkhead box A1): activating, (4% of 112 samples, CBIOP_WXS_PRAD_BROAD); (6% of 223 samples, CBIOP_WXS_PRAD_MSKCC_DCFI_2018_PRY); 7 more | loss of function, (31% of 208 samples, OTHER_WGS_PRAD_CPGEA_2021); (7% of 444 samples, CBIOP_WXS_PRAD_SU2C_2019)
- FOXP1 (forkhead box P1): loss of function, (3% of 107 samples, ICGC_WGS_PRAD_PRAD_UK_2019)
- HRAS (HRas proto-oncogene, GTPase): activating, (2% of 107 samples, ICGC_WGS_PRAD_PRAD_UK_2019); (1% of 208 samples, OTHER_WGS_PRAD_CPGEA_2021); 1 more
- IDH1 (isocitrate dehydrogenase (NADP(+)) 1): activating, (3% of 112 samples, CBIOP_WXS_PRAD_BROAD); (1% of 208 samples, OTHER_WGS_PRAD_CPGEA_2021); 1 more
- IL6ST (interleukin 6 cytokine family signal transducer): activating, (1% of 199 samples, PCAWG_WGS_PROST_ADENOCA)
- JAK1 (Janus kinase 1): loss of function, (4% of 45 samples, CBIOP_WXS_PRAD_BROAD_2013); (1% of 208 samples, OTHER_WGS_PRAD_CPGEA_2021)
- KAT6B (lysine acetyltransferase 6B): loss of function, (3% of 112 samples, CBIOP_WXS_PRAD_BROAD)
- KDM6A (lysine demethylase 6A): activating, (5% of 65 samples, CBIOP_WGS_PRAD_EURUROL_2017); (3% of 112 samples, CBIOP_WXS_PRAD_BROAD); 3 more | loss of function, (2% of 223 samples, CBIOP_WXS_PRAD_MSKCC_DCFI_2018_PRY); (5% of 208 samples, OTHER_WGS_PRAD_CPGEA_2021); 1 more
- KMT2A (lysine methyltransferase 2A): activating, (2% of 199 samples, PCAWG_WGS_PROST_ADENOCA)
- KMT2C (lysine methyltransferase 2C): loss of function, (3% of 65 samples, CBIOP_WGS_PRAD_EURUROL_2017); (2% of 112 samples, CBIOP_WXS_PRAD_BROAD); 7 more
- KMT2D (lysine methyltransferase 2D): loss of function, (6% of 65 samples, CBIOP_WGS_PRAD_EURUROL_2017); (2% of 112 samples, CBIOP_WXS_PRAD_BROAD); 7 more
- KRAS (KRas proto-oncogene, GTPase): activating, (1% of 444 samples, CBIOP_WXS_PRAD_SU2C_2019)
- LRP1B (LDL receptor related protein 1B): loss of function, (7% of 223 samples, CBIOP_WXS_PRAD_MSKCC_DCFI_2018_PRY); (5% of 107 samples, ICGC_WGS_PRAD_PRAD_UK_2019); 2 more | activating, (4% of 158 samples, ICGC_WGS_PRAD_EOPC_DE_2019); (8% of 25 samples, ICGC_WGS_PRAD_PRAD_FR_2019); 1 more
- LZTR1 (leucine zipper like post translational regulator 1): loss of function, (2% of 223 samples, CBIOP_WXS_PRAD_MSKCC_DCFI_2018_PRY)
- MECOM (MDS1 and EVI1 complex locus): activating, (1% of 494 samples, TCGA_WXS_PRAD)
- MED12 (mediator complex subunit 12): activating, (5% of 112 samples, CBIOP_WXS_PRAD_BROAD); (3% of 158 samples, ICGC_WGS_PRAD_EOPC_DE_2019); 2 more
- MGA (MAX dimerization protein MGA): loss of function, (2% of 208 samples, OTHER_WGS_PRAD_CPGEA_2021)
- MYEOV (myeloma overexpressed): activating, (2% of 333 samples, CBIOP_WXS_PRAD_MSKCC_DCFI_2018_MET)
- MYH11 (myosin heavy chain 11): loss of function, (1% of 494 samples, TCGA_WXS_PRAD)
- NCOR1 (nuclear receptor corepressor 1): loss of function, (3% of 223 samples, CBIOP_WXS_PRAD_MSKCC_DCFI_2018_PRY)
- NCOR2 (nuclear receptor corepressor 2): loss of function, (2% of 223 samples, CBIOP_WXS_PRAD_MSKCC_DCFI_2018_PRY)
- NOTCH2 (notch receptor 2): activating, (3% of 112 samples, CBIOP_WXS_PRAD_BROAD); (1% of 199 samples, PCAWG_WGS_PROST_ADENOCA)
- PAX5 (paired box 5): activating, (1% of 208 samples, OTHER_WGS_PRAD_CPGEA_2021)
- PIK3CA (phosphatidylinositol-4,5-bisphosphate 3-kinase catalytic subunit alpha): activating, (4% of 45 samples, CBIOP_WXS_PRAD_BROAD_2013); (3% of 107 samples, ICGC_WGS_PRAD_PRAD_UK_2019); 4 more
- PIK3CB (phosphatidylinositol-4,5-bisphosphate 3-kinase catalytic subunit beta): activating, (2% of 333 samples, CBIOP_WXS_PRAD_MSKCC_DCFI_2018_MET); (2% of 444 samples, CBIOP_WXS_PRAD_SU2C_2019)
- PIK3R1 (phosphoinositide-3-kinase regulatory subunit 1): loss of function, (1% of 444 samples, CBIOP_WXS_PRAD_SU2C_2019)
- PREX2 (phosphatidylinositol-3,4,5-trisphosphate dependent Rac exchange factor 2): activating, (3% of 65 samples, CBIOP_WGS_PRAD_EURUROL_2017)
- PRKCB (protein kinase C beta): activating, (1% of 158 samples, ICGC_WGS_PRAD_EOPC_DE_2019)
- PRKD1 (protein kinase D1): activating, (1% of 223 samples, CBIOP_WXS_PRAD_MSKCC_DCFI_2018_PRY)
- PTEN (phosphatase and tensin homolog): loss of function, (5% of 65 samples, CBIOP_WGS_PRAD_EURUROL_2017); (4% of 112 samples, CBIOP_WXS_PRAD_BROAD); 7 more | activating, (2% of 223 samples, CBIOP_WXS_PRAD_MSKCC_DCFI_2018_PRY); (3% of 107 samples, ICGC_WGS_PRAD_PRAD_UK_2019)
- RB1 (RB transcriptional corepressor 1): loss of function, (1% of 223 samples, CBIOP_WXS_PRAD_MSKCC_DCFI_2018_PRY); (2% of 444 samples, CBIOP_WXS_PRAD_SU2C_2019)
- RBFOX1 (RNA binding fox-1 homolog 1): loss of function, (2% of 199 samples, PCAWG_WGS_PROST_ADENOCA)
- RHOA (ras homolog family member A): activating, (0% of 494 samples, TCGA_WXS_PRAD)
- RNF213 (ring finger protein 213): activating, (2% of 107 samples, ICGC_WGS_PRAD_PRAD_UK_2019); (2% of 199 samples, PCAWG_WGS_PROST_ADENOCA)
- RNF43 (ring finger protein 43): loss of function, (1% of 494 samples, TCGA_WXS_PRAD); (1% of 444 samples, CBIOP_WXS_PRAD_SU2C_2019)
- ROBO2 (roundabout guidance receptor 2): activating, (2% of 199 samples, PCAWG_WGS_PROST_ADENOCA) | loss of function, (1% of 494 samples, TCGA_WXS_PRAD)
- ROS1 (ROS proto-oncogene 1, receptor tyrosine kinase): loss of function, (2% of 444 samples, CBIOP_WXS_PRAD_SU2C_2019)
- RUNX1T1 (RUNX1 partner transcriptional co-repressor 1): activating, (3% of 65 samples, CBIOP_WGS_PRAD_EURUROL_2017)
- SETD2 (SET domain containing 2, histone lysine methyltransferase): loss of function, (2% of 199 samples, PCAWG_WGS_PROST_ADENOCA); (1% of 494 samples, TCGA_WXS_PRAD)
- SF3B1 (splicing factor 3b subunit 1): activating, (2% of 199 samples, PCAWG_WGS_PROST_ADENOCA)
- SMAD4 (SMAD family member 4): activating, (1% of 494 samples, TCGA_WXS_PRAD)
- SOX21 (SRY-box transcription factor 21): loss of function, (1% of 333 samples, CBIOP_WXS_PRAD_MSKCC_DCFI_2018_MET)
- SPEN (spen family transcriptional repressor): loss of function, (1% of 223 samples, CBIOP_WXS_PRAD_MSKCC_DCFI_2018_PRY)
- SPOP (speckle type BTB/POZ protein): activating, (17% of 65 samples, CBIOP_WGS_PRAD_EURUROL_2017); (12% of 112 samples, CBIOP_WXS_PRAD_BROAD); 9 more
- SUZ12 (SUZ12 polycomb repressive complex 2 subunit): loss of function, (7% of 45 samples, CBIOP_WXS_PRAD_BROAD_2013) | activating, (1% of 444 samples, CBIOP_WXS_PRAD_SU2C_2019)
- TFRC (transferrin receptor): activating, (1% of 208 samples, OTHER_WGS_PRAD_CPGEA_2021)
- TMPRSS2 (transmembrane serine protease 2): activating, (1% of 208 samples, OTHER_WGS_PRAD_CPGEA_2021)
- TP53 (tumor protein p53): activating, (3% of 65 samples, CBIOP_WGS_PRAD_EURUROL_2017); (6% of 112 samples, CBIOP_WXS_PRAD_BROAD); 5 more | loss of function, (18% of 223 samples, CBIOP_WXS_PRAD_MSKCC_DCFI_2018_PRY); (7% of 107 samples, ICGC_WGS_PRAD_PRAD_UK_2019); 3 more
- TRIM24 (tripartite motif containing 24): activating, (2% of 107 samples, ICGC_WGS_PRAD_PRAD_UK_2019)
- U2AF1 (U2 small nuclear RNA auxiliary factor 1): activating, (1% of 444 samples, CBIOP_WXS_PRAD_SU2C_2019)
- USP6 (ubiquitin specific peptidase 6): ambiguous mode, (1% of 333 samples, CBIOP_WXS_PRAD_MSKCC_DCFI_2018_MET)
- USP9X (ubiquitin specific peptidase 9 X-linked): loss of function, (2% of 199 samples, PCAWG_WGS_PROST_ADENOCA)
- ZBTB16 (zinc finger and BTB domain containing 16): loss of function, (2% of 333 samples, CBIOP_WXS_PRAD_MSKCC_DCFI_2018_MET)
- ZFHX3 (zinc finger homeobox 3): activating, (2% of 208 samples, OTHER_WGS_PRAD_CPGEA_2021) | loss of function, (6% of 333 samples, CBIOP_WXS_PRAD_MSKCC_DCFI_2018_MET); (3% of 494 samples, TCGA_WXS_PRAD)
- ZMYM2 (zinc finger MYM-type containing 2): activating, (1% of 333 samples, CBIOP_WXS_PRAD_MSKCC_DCFI_2018_MET)
- ZMYM3 (zinc finger MYM-type containing 3): activating, (4% of 112 samples, CBIOP_WXS_PRAD_BROAD); (1% of 444 samples, CBIOP_WXS_PRAD_SU2C_2019) | loss of function, (3% of 158 samples, ICGC_WGS_PRAD_EOPC_DE_2019); (2% of 107 samples, ICGC_WGS_PRAD_PRAD_UK_2019); 2 more
- ZNF429 (zinc finger protein 429): activating, (2% of 333 samples, CBIOP_WXS_PRAD_MSKCC_DCFI_2018_MET)

Gene list: Driver genes in PRAD
Parent terms: is a Cancer driver genes, all tumour types
